GO term: sphingolipid floppase activity
Species: Rattus norvegicus
Database: Gene Ontology annotations
Description: Catalysis of the movement of a sphingolipid from the cytosolic to the exoplasmic leaflet of a membrane, using energy from the hydrolysis of ATP.
Identifier: GO:0046623
Synonyms: sphingolipid flippase activity; sphingolipid floppase activity (cytosolic to exoplasmic leaflet)
Parent terms: is a sphingolipid intramembrane carrier activity; is a floppase activity
Child terms with annotated genes: ceramide floppase activity (2)
Aspect: molecular function
Evidence codes: IEA electronic annotation; ISO sequence orthology

Genes annotated directly (1):
- Abca1 (ATP binding cassette subfamily A member 1): enables, IEA; ISO

Further genes annotated to more specific terms (2):
- Abca2 (ATP binding cassette subfamily A member 2)
- Abcb1a (ATP binding cassette subfamily B member 1A)
